Organism: Homo sapiens
Source: Gene Ontology annotations
Aspect: biological process
Evidence codes: IEA electronic annotation; ISS sequence or structural similarity

Genes annotated directly (3):
- ATP2B4 (ATPase plasma membrane Ca2+ transporting 4): involved in, ISS; IEA
- HTR2A (5-hydroxytryptamine receptor 2A): involved in, IEA
- TRPA1 (transient receptor potential cation channel subfamily A member 1): involved in, IEA

Further genes annotated to more specific terms (2):
- TACR1 (tachykinin receptor 1)
- KCNMA1 (potassium calcium-activated channel subfamily M alpha 1)

GO term: urinary bladder smooth muscle contraction
A process in which force is generated within smooth muscle tissue, resulting in a change in muscle geometry. This process occurs in the urinary bladder. Force generation involves a chemo-mechanical energy conversion step that is carried out by the actin/myosin complex activity, which generates force through ATP hydrolysis. The urinary bladder is a musculomembranous sac along the urinary tract.
Identifier: GO:0014832
Parent terms: is a urinary tract smooth muscle contraction
Child terms with annotated genes: smooth muscle contraction involved in micturition (2)
